ZMIZ2
Homo sapiens, Harmonizome dataset Pathway Commons Protein-Protein Interactions

zinc finger, MIZ-type containing 2. ZMIZ2 and ZMIZ1 (MIM 607159) are members of a PIAS (see MIM 603566)-like family of proteins that interact with nuclear hormone receptors. ZMIZ2 interacts with androgen receptor (AR; MIM 313700) and enhances AR-mediated transcription (Huang et al., 2005 [PubMed 16051670]).[supplied by OMIM, May 2010] (NCBI Entrez Gene Database, 83637)

Link: http://www.ncbi.nlm.nih.gov/gene/83637
Set type: interacting protein
Association: protein-protein associations from low-throughput or high-throughput protein-protein interaction data
Measurement: association by data aggregation

Genes (13):
AICDA, AR, MVP, PIAS1, PIAS3, PIAS4, PIN1, SALL2, SMARCA4, SMARCE1, SOCS6, SUMO2, TP53
